Organism: Drosophila melanogaster
Source: Alliance of Genome Resources curated wild-type expression

Genes expressed here (1):
- Ret (Ret oncogene): (embryonic stage 16, RNA in situ) PMID:11158593; (embryonic stage 17, RNA in situ) PMID:11158593

Structure: pharyngeal monoscolopidial chordotonal organ
Monoscolopidial chordotonal organ located immediately posterior to the dorsal pharyngeal organ. Its neuron fasciculates with the labral nerve.
Identifier: FBbt:00002651
Parent terms: is a embryonic/larval labral segment sense organ; is a monoscolopidial chordotonal organ
